Organism: Danio rerio
Source: FishEnrichr library GO Biological Process GeneRIF Predicted zscore
Set type: genes predicted for the term from their co-expression with genes already linked to it

Genes (125):
- ttk (ttk protein kinase)
- elavl1a (ELAV like RNA binding protein 1a)
- rbpja (recombination signal binding protein for immunoglobulin kappa J region a)
- fbl (fibrillarin rRNA 2'-O-methyltransferase)
- sass6 (SAS-6 centriolar assembly protein)
- gdf3 (growth differentiation factor 3)
- dkc1 (dyskerin pseudouridine synthase 1)
- ccnb2 (cyclin B2)
- ror2 (receptor tyrosine kinase-like orphan receptor 2)
- bmb (brambleberry)
- ddx27 (DEAD-box helicase 27)
- lmo7b (LIM domain 7b)
- dhfr (dihydrofolate reductase)
- tdgf1 (teratocarcinoma-derived growth factor 1)
- caprin2 (caprin family member 2)
- racgap1 (Rac GTPase activating protein 1)
- irag2 (inositol 1,4,5-triphosphate receptor associated 2)
- ncaph (non-SMC condensin I complex, subunit H)
- cdc25b (cell division cycle 25B)
- sox19b (SRY-box transcription factor 19b)
- mkks (MKKS centrosomal shuttling protein)
- leo1 (LEO1 component of Paf1/RNA polymerase II complex)
- dpy30 (dpy-30 histone methyltransferase complex regulatory subunit)
- eif4ebp3l (eukaryotic translation initiation factor 4E binding protein 3, like)
- tor1 (torsin family 1)
- nolc1 (nucleolar and coiled-body phosphoprotein 1)
- nipblb (NIPBL cohesin loading factor b)
- ambra1b (autophagy and beclin 1 regulator 1b)
- gemin2 (gem nuclear organelle associated protein 2)
- ncapd2 (non-SMC condensin I complex, subunit D2)
- cenpw (centromere protein W)
- smad2 (SMAD family member 2)
- snw1 (SNW domain containing 1)
- tnpo2a (transportin 2a)
- hells (helicase, lymphoid specific)
- gata2a (GATA binding protein 2a)
- rarab (retinoic acid receptor, alpha b)
- ctsba (cathepsin Ba)
- bmp15 (bone morphogenetic protein 15)
- cnp (2',3'-cyclic nucleotide 3' phosphodiesterase)
- ippk (inositol-pentakisphosphate 2-kinase)
- nop10 (NOP10 ribonucleoprotein homolog (yeast))
- dtl (denticleless E3 ubiquitin protein ligase adapter)
- nxt2 (nuclear transport factor 2-like export factor 2)
- mid1ip1l (MID1 interacting protein 1, like)
- asz1 (ankyrin repeat, SAM and basic leucine zipper domain containing 1)
- hcfc1a (host cell factor C1a)
- ruvbl1 (RuvB-like AAA ATPase 1)
- cnot8 (CCR4-NOT transcription complex, subunit 8)
- etv4 (ETS variant transcription factor 4)
- ezh2 (enhancer of zeste 2 polycomb repressive complex 2 subunit)
- vox (ventral homeobox)
- cfdp1 (chromatin remodeling protein CFDP1)
- ccnb1 (cyclin B1)
- snu13b (SNU13 homolog, small nuclear ribonucleoprotein b (U4/U6.U5))
- brca2 (BRCA2 DNA repair associated)
- ddx39ab (DExD-box helicase 39Ab)
- aurkb (aurora kinase B)
- plk1 (polo-like kinase 1 (Drosophila))
- slc25a25a (solute carrier family 25 member 25a)
- arf5 (ADP-ribosylation factor 5)
- ccne1 (cyclin E1)
- uhrf1 (ubiquitin-like with PHD and ring finger domains 1)
- naa10 (N-alpha-acetyltransferase 10, NatA catalytic subuni)
- gar1 (GAR1 ribonucleoprotein)
- bmp2b (bone morphogenetic protein 2b)
- selenoh (selenoprotein H)
- lnx2b (ligand of numb-protein X 2b)
- polr1d (RNA polymerase I and III subunit D)
- psenen (presenilin enhancer, gamma-secretase subunit)
- dvl2 (dishevelled segment polarity protein 2)
- cdt1 (chromatin licensing and DNA replication factor 1)
- avd (avidin)
- micall2a (mical-like 2a)
- sall4 (spalt-like transcription factor 4)
- utp25 (UTP25 small subunit processor component)
- qtman (queuosine-tRNA mannosyltransferase)
- cdx4 (caudal type homeobox 4)
- msgn1 (mesogenin 1)
- epcam (epithelial cell adhesion molecule)
- smad5 (SMAD family member 5)
- cdk2 (cyclin dependent kinase 2)
- pias4a (protein inhibitor of activated STAT, 4a)
- smyd5 (SMYD family member 5)
- metap2b (methionyl aminopeptidase 2b)
- mapk14a (mitogen-activated protein kinase 14a)
- prmt6 (protein arginine methyltransferase 6)
- pak4 (p21 protein (Cdc42/Rac)-activated kinase 4)
- hdac1 (histone deacetylase 1)
- ddx4 (DEAD-box helicase 4)
- aurka (aurora kinase A)
- kri1 (KRI1 homolog)
- nucleolin (nucleolin multifunctional protein)
- cyp11a1.1 (cytochrome P450 family 11 subfamily A member 1, tandem duplicate 1)
- hes6 (hes family bHLH transcription factor 6)
- micall2b (mical-like 2b)
- jmjd6 (jumonji domain containing 6, arginine demethylase and lysine hydroxylase)
- unga (uracil DNA glycosylase a)
- buc (bucky ball)
- foxh1 (forkhead box H1)
- esco2 (establishment of sister chromatid cohesion N-acetyltransferase 2)
- ccnd1 (cyclin D1)
- cdk9 (cyclin dependent kinase 9)
- anln (anillin, actin binding protein)
- nanog (nanog homeobox)
- vrtn (vertebrae development associated)
- sae1 (SUMO1 activating enzyme subunit 1)
- chd8 (chromodomain helicase DNA binding protein 8)
- snai1a (snail family zinc finger 1a)
- mylipa (myosin regulatory light chain interacting protein a)
- hmmr (hyaluronan mediated motility receptor)
- elavl2 (ELAV like RNA binding protein 2)
- sp5l (Sp5 transcription factor-like)
- wnt8a (wingless-type MMTV integration site family, member 8a)
- rac1a (Rac family small GTPase 1a)
- pou5f3 (POU domain, class 5, transcription factor 3)
- apela (apelin receptor early endogenous ligand)
- ssrp1a (structure specific recognition protein 1a)
- plrg1 (pleiotropic regulator 1)
- slc43a1a (solute carrier family 43 member 1a)
- ruvbl2 (RuvB-like AAA ATPase 2)
- tbx16 (T-box transcription factor 16)
- ahctf1 (AT-hook containing transcription factor 1)
- slc16a3b (solute carrier family 16 member 3b)
- gdf9 (growth differentiation factor 9)

Gene list: mRNA transcription by RNA polymerase II (GO:0042789)
